# actin filament binding

Organism: Candida dubliniensis CD36
Source: Gene Ontology annotations
Aspect: molecular function
Evidence codes: IEA electronic annotation

Binding to an actin filament, also known as F-actin, a helical filamentous polymer of globular G-actin subunits.

Genes annotated directly: enables, IEA (11):
ABP2, ARC15, ARC18, ARC19, ARC35, ARC40, ARP2, ARP3, BNI1, MYO5, TPM2

Further genes annotated to more specific terms (1):
CD36_28670

Identifier: GO:0051015
Synonyms: F-actin binding
Parent terms: is a actin binding; is a protein-containing complex binding
Child terms with annotated genes: actin lateral binding (1)
